microRNA set: HIVEP3
Species: Homo sapiens
Database: miEAA, NPInter mature

microRNAs (1):
hsa-miR-26b-3p
